organelle transport along microtubule
Bos taurus, Gene Ontology annotations

The directed movement of an organelle along a microtubule, mediated by motor proteins. This process begins with the attachment of an organelle to a microtubule, and ends when the organelle reaches its final destination.

Identifier: GO:0072384
Synonyms: microtubule-based organelle localization
Parent terms: is a transport along microtubule; is a establishment of organelle localization
Child terms with annotated genes: nuclear migration along microtubule (4); vesicle transport along microtubule (28); mitochondrion transport along microtubule (13); minus-end-directed organelle transport along microtubule (3); plus-end-directed organelle transport along microtubule (1)
Aspect: biological process
Evidence codes: IBA biological aspect of ancestor; IEA electronic annotation; ISS sequence or structural similarity

Genes annotated directly (3):
- ARHGAP21 (Rho GTPase activating protein 21): involved in, IEA
- BORCS5 (BLOC-1 related complex subunit 5): involved in, ISS; IBA
- TUBA1A (tubulin, alpha 1a): involved in, IEA

Further genes annotated to more specific terms (46):
AP3B1, KIFBP, RAB1A, NEFL, HSBP1, AP3M2, ARMCX3, HAP1, BLOC1S6, KIF5B, AP3D1, BICDL1, BLOC1S1, BLOC1S2, FYCO1, BICD1, BICD2, MGARP, SPAST, TRAK2, DTNBP1, BICDL2, SUN2, AP3S1, KIF5A,
KIF1C, RHOT1, AP3S2, MREG, TRIM46, ACTR1B, HIF1A, VAMP7, ACTR10, DCTN2, CLN3, BLOC1S3, AP3M1, HTT, AP3B2, RHOT2, NDEL1, SNAPIN, TMEM201, KIF16B, HDAC6
